Organism: Drosophila melanogaster
Source: Alliance of Genome Resources curated wild-type expression

Genes expressed here (1):
- pain (painless): (adult stage, in situ reporter) PMID:17081265

Structure: adult metathoracic neuromere
The third (anterior-posterior) of the 4 major neuropils of the adult ventral nerve cord (Court et al., 2020). It is mostly composed of the somata and projections of central neurons derived from the metathoracic array of neuroblasts and the axonal projections of sensory afferents from the metathoracic legs and metathorax (Court et al., 2020). Its anterior boundary is best defined by the neuroglian tracts associated with the posterior mesothoracic hemilineages 0, 3, 6, 11, 12, and 21, which also define the posterior margin of the mesothoracic neuromere (Court et al., 2020). The posterior margin of the neuromere is defined by the neuroglian tracts from the posterior hemilineages 0, 3, 6, 20/22 and 21, all of which project anteriorly into the neuromere (Court et al., 2020).
Identifier: FBbt:00110176
Synonyms: adult T3 neuromere; Meta; MetaNm; MtN
Parent terms: is a metathoracic neuromere; is a adult thoracic neuromere; part of adult metathoracic segment
